# corneal neovascularization

Organism: Danio rerio
Source: Alliance of Genome Resources disease annotations
Evidence codes: IEA electronic annotation

New blood vessels originating from the corneal veins and extending from the limbus into the adjacent CORNEAL STROMA. Neovascularization in the superficial and/or deep corneal stroma is a sequel to numerous inflammatory diseases of the ocular anterior segment, such as TRACHOMA, viral interstitial KERATITIS, microbial KERATOCONJUNCTIVITIS, and the immune response elicited by CORNEAL TRANSPLANTATION.

Associated genes (8):
- serpinf1 (serpin peptidase inhibitor, clade F (alpha-2 antiplasmin, pigment epithelium derived factor), member 1): implicated via orthology, IEA based on SERPINF1 (Hsa)
- ddr2a (discoidin domain receptor tyrosine kinase 2a): implicated via orthology, IEA based on DDR2 (Hsa)
- il1fma (interleukin-1 family member A): implicated via orthology, IEA based on IL1RN (Hsa)
- ddr2b (discoidin domain receptor tyrosine kinase 2b): implicated via orthology, IEA based on DDR2 (Hsa)
- itgav (integrin subunit alpha V): implicated via orthology, IEA based on Itgav (Rno)
- fgf2 (fibroblast growth factor 2): implicated via orthology, IEA based on FGF2 (Hsa)
- flt1 (fms related receptor tyrosine kinase 1): implicated via orthology, IEA based on Flt1 (Rno)
- tnfaip6 (tumor necrosis factor, alpha-induced protein 6): implicated via orthology, IEA based on TNFAIP6 (Hsa)

Identifier: DOID:11382
Synonyms: Corneal Angiogenesis; Corneal Neovascularizations
Parent terms: is a corneal disease; is a keratitis; is a Ocular Neovascularization
